Factor: Zc3h10 (zinc finger CCCH type containing 10)
Species: Mus musculus
Database: ChIP-Atlas target genes
Method: ChIP-seq peaks within 5 kb of the transcription start site, averaged over public experiments; at most 1,000 genes are listed

Genes ranked by mean peak score (1000):
Tmem125 Brox Aida Nkap Sspn Zfp119a Il31ra Exosc8 Alg5 Clpb Drc8 Cldn34d Atxn7l3b Tbck Aimp1 Iws1 Zfp866 Asmt Wdhd1 Socs4 Setd5 Zfp959 Kat7 Zbtb21 Kpna1
Dph6 Clns1a Nfyc Tcp11l2 Stam Cep15 Ggnbp2 Rnf214 Pcsk7 Ap1g1 Thumpd3 Tcstv3 Trappc2b Prkacb Klf7 Actl6a Ndufs1 Eef1b2 Zfp511 Tubgcp2 Tyw5 Maip1 Sdhaf2 Dnajb1 Cpsf7
Zcwpw2 Lancl2 Azi2 Or6d15 Morf4l1 Epc1 Flcn Dnajb9 Ccni 2010109A12Rik Nrbp1 Mat2a Zfp1 Sap130 Ints7 H3c15 H3c14 H2ac19 H2ac18 Dtl E4f1 Vti1b Immt Hjurp Gbe1
A730008H23Rik Zfp438 Zfp433 Orc4 Mbd5 Gm32687 Tnrc6a Fbxo30 Wsb1 Tut7 Dcp1b Tax1bp1 Sdf4 Coq9 Ciapin1 B3galt6 Rprd2 Ppp2r2a Focad Vps4b Urgcp Setx Wdr91 Mrps28 Zcchc8
Tmem43 Psmg2 P4ha1 Msh3 Dhfr Chchd4 Cep76 Siah1b Ulk2 Smim10l1 Fbxo3 4931422A03Rik Rrbp1 Rnps1 Ubb Sec62 Nhlrc2 Hmgcs1 Dclre1a Wrnip1 Wdsub1 Ranbp2 Aco1 Sp4 Septin2
Nr1d2 Hdlbp Endov Vps26c Diaph1 Rbm39 Arf6 Maco1 Hipk3 Zfp868 Maz Glt6d1 Srcap Slc10a7 Rnpc3 Rbmxl1 Vapa Etfrf1 Ddx39a Ddx18 Dnai7 Zcchc7 Tia1 Rdh14 Ppp2r5a
Cep63 Anapc13 Rita1 Med11 Ivns1abp Eif1 Ddx54 Tmbim6 Slc20a1 Sharpin Pym1 Nfkbiz Maf1 Wdr97 Dgka Abhd18 Zfp335 Hibadh Nrde2 Dnajc10 Dhx8 Zranb2 Zfand3 Tnip2 Coq3
Vps35 Ric8b Orc6 Mef2a Hmgcr Copb2 Trim41 Tex264 Tab1 Ppwd1 Pex2 Naa16 Gm20346 Cenpk Anp32a Rmdn1 Dnaja1 Cpne3 Vdac2 Trmt10a Rab5b Mttp Cct4 Ap1m1 Tcf25
Sp3 Rmi1 Pomt2 Itfg2 Hnrnpk H2ax Gstz1 6430548M08Rik Wars2 Tmem131 Spink10 Pafah1b1 Nfu1 Fbxo38 Pcif1 Mtmr6 Jtb Pccb Odf2l H3c13 H2bc18 Fmc1 Tusc1 Sugt1 Cox5a
Calr Wdr77 Ube2i Spcs1 Pnpla7 Pdp1 Nrf1 Mrpl41 Glt8d1 Atp5pb Srek1 Lamtor3 Kif5b Trmo Pradc1 Poldip3 P4hb Myl12a Etfa Eef1a1 Cct7 Ccny Btrc Zfp119b Zfat
Tnrc6c Phax Aldh7a1 Zzz3 Zfp637 Ublcp1 Mis18bp1 Homer1 Hnrnpa1 Dennd5b Cbx5 Bbc3 Vmn1r2 Ptp4a1 Pabpc1 Matr3 Mageb3 H2-L H2-D1 Ctdspl2 Zranb1 Usp48 Swap70 Rps23 Rpl11
Arhgap35 Snrpe Senp8 Pparg Otud7b Myo9a Mettl21a Dennd6b Zfp768 Zfp638 Wnk1 Snrpd3 Sfxn5 Kmt2d Gucd1 Arih1 Zfp281 Ywhae Tiprl Tdrd3 Stard6 Sgf29 Rps29 Rgl1 Prpf8
Peak1 Pdap1 Mios Kifc5b Hmg20a Gpatch8 Cog2 Bud31 Atg14 Arpc5 4930503L19Rik Ttll5 Taf9 Rtn3 Rad17 Nr2c1 Med13 Hdac4 Erg28 Ddx23 Ak6 Ypel5 Tmem135 Sfswap Rnf14
Ostf1 Nmrk1 Mettl14 Htatsf1 Fzd4 Faf1 Cul5 Trnau1ap Septin7 Msantd2 H4c12 H2bc15 H2ac15 Tex53 Arnt Arl8a Tmem237 Stat3 Neurl4 Napepld Dynlrb1 Arhgap29 2810408A11Rik Strap Rtf1
Pigm Pdik1l Osbpl8 Lasp1 Gabpb1 Adss Zc3h18 Trmt1l Taf8 Swt1 Slc18a1 Mnmip1 Rexo1 Parp16 Ifngr1 Fntb Dnpep Cyp51 Csnk1d Ccnd3 Atp6v1b2 Spty2d1 Rps3 Nit2 Myo10
Mterf1b Itm2b Itgb1 Diablo Dbnl Cdc37l1 Ubn2 Strada Rnf4 Rbm15 Polr3d Pdia3 Narf Lmbr1l Klhl24 Ddx21 Catsper2 Adpgk Zc3h11a Zbed6 Ube3a Tti1 Serinc3 Rprd1b Psma3
Nsfl1c Ndufa10 Hspa14 H2bc4 H2ac6 Cdnf Zdhhc14 Snx5 Smc3 Psmc3 Msl3 Mgme1 Mfap3l Med31 Fbxo11 Bzw1 4930563E22Rik Slf2 Mtrex Map3k6 Man2b2 Lyst Lrrc57 Haus2 Dhx29
Adck1 Zmym2 Stxbp4 Srp54a Pus10 Pigf Nrip1 Mtpn Gna13 Entpd6 Eif4g2 Cript Cox11 Atp1a1 Zbtb11 Ywhaz Txnl4a Pcdha12 Nfat5 Idh3a Hexim2 Gnpat Naa12 Fer Epb41
Csnk1a1 Cltc Fsaf1 Tcte3 Supv3l1 Smu1 Pias1 Naa50 Mnd1 Mlst8 Dynlt2a2 Ermardl1 Dynlt2a3 Ebag9 Ccdc9 Bricd5 Atp6v1a Dync2i2 Trim24 Rel Lmo7 H3f3b Erlec1 Cox20 Cep43
Asb3 Arl6ip1 Tnfaip1 Snx4 Hemk2 Lmbr1 Ift20 Cse1l Cluh Zfp672 Zfp619 Tmem59 Tmed5 Tceanc2 Srsf7 Slc35e2 Rpl23 Rexo4 Ptpdc1 Oxa1l Ogfod3 Hexd Ccdc18 Armc8 Utp20
Tuba1b Srsf5 Saysd1 Rpl9 Rnf34 Nucleolin Mrps22 Mrm3 Mob1b Mettl23 Lias Kctd18 Glod4 Eif3e Atxn2l Unkl Ssh2 Spryd3 Slc25a46 Slbp Prex2 Phb2 Percc1 Lman1 Grhpr
Emg1 Dr1 BC003965 Atl3 Zfp606 Zc3h6 Tnpo3 Shprh Shoc2 Rrp7a Rab11a Mthfs H4c17 H2bc24 H2bc23 H2ac24 H2ac23 Gabpb2 Cetn3 Bbip1 Avl9 Usp32 Top1 Rida Pop1
Lnpk Larp4 Itpr1 Herc2 Tmem183a Taf5 Rbm33 Qdpr Myl4 Mtdh Mkln1 Leprot Ift57 Garin5a Emc10 Csde1 Colgalt1 Clrn2 Cdkn2aip Cdc27 Ccdc138 Bcl2l13 Adnp Zfr Wdr75
Vps29 Ube4b Rad9b Ptges3 Psph Psme4 Paip2 Kif11 Ints14 Fbxw2 Cct6a Stpg2 Psma4 Ppm1a Lrr1 Hnrnph1 Dzip3 Ddx17 Dazap2 Cip2a Arf1 AY074887 Yipf5 Wdr4 Top2b
Tmco1 Smc2 Smarcc2 Psmd11 Nsd3 Mob3a Letm2 Izumo4 Pofut4 Tpr Tmem33 Spg11 Scrn3 Rsf1 Rc3h1 Odr4 Ifnar1 Htt Hacd1 Frg2f1 Foxj3 Dstn Cirsr Cdkn1a Anln
Aamdc Matcap2 Zfp592 Spast Rpl7 Rdh10 Mmaa Grk5 Dnajc27 Usp8 Trmt6 Smg7 Rbm45 Ppp4r3b Mrpl37 Mcm8 Lyrm4 Luc7l2 Fars2 Ddost Cyb5rl Cmc2 Cenpn AW549877 Srsf2
Sgk1 Osbpl9 Mrpl48 Mfsd11 Lman2l Birc6 Angel2 Txn1 Srp54c Srp54b Slc39a13 Satb2 Rrm2b Ptpn2 Pole4 Ncstn Nbn Khdc4 Itpa Iqgap1 Hsd17b4 Hikeshi Fchsd2 Ercc5 Ddrgk1
Copa Arhgap11a Ermardl2 Zgrf1 Ywhah Ubxn4 Tagap1 Szrd1 Srxn1 Rhbdd3 Resf1 Prmt9 Pigx Med7 Ly6g6f Larp7 Kmt2e Isca1 Hps5 Hdac2 Gtf2i Gtf2h1 Gosr2 Gnai3 Farp2
Ewsr1 Dync1i2 Csnk2a1 Cep19 Cdiptos Cdipt Ccng2 Asxl2 Aftph Abhd16a Vamp3 Umps Tmtc3 Setd1b Sarnp Pxmp4 Ormdl2 Ddx3x Chd1 Cep290 Smarca5 Serf2 Rwdd1 Rpl21 Nr2c2
Lnpep Klhl9 Gskip Fbxw11 Faf2 Erc1 Dram2 Creb1 Cept1 Calm2 Atg2b Zfp963 Vwa8 Ttc9c Tsnax Tm9sf1 Tm2d2 Stt3b Smyd4 Rpa1 Rock2 Oser1 Mrpl58 Kat6b Ints13
Hspa1l Hspa1a Hnrnpul2 Hdhd2 Gps2 Fgfr1op2 Dusp23 Ddx6 Cdc25a Arid1a Afg1l Adam9 Zfp143 Usp14 Sod2 Smim13 Sf3b2 Rsbn1l Rmnd5a Rlf Rad23b Prpf40a Pigyl Pcgf5 Nemf
Mmadhc Lamc1 Jak1 H3c6 H3c10 H2bc13 H2ac13 Gm33989 Gas2 Gal3st3 Fh1 Fancf Fam162a Crppa Commd10 Mix23 B9d2 Arl6ip6 Ankrd13c Zhx1 Trim27 Tmem222 Tars2 Slc25a3 Slc22a5
Psen1 Pcx Opa3 Nol8 Micos10 Lrpprc Lifr Kin Hnrnpm Hltf Fubp1 Fbxo7 Fam227b Dtwd1 Dnajb4 Dhx40 Dele1 Clk4 Cgrrf1 Cenpp BC049762 Atp5f1c Atf4 Arsb Ttc14
Trip12 Tlnrd1 Ssbp1 Rps6ka1 Rbm18 Mterf1a Mrrf Mrpl27 Mesd Map3k3 Klf11 Itprid2 Fbxo36 Fam76a Ermard Eme1 Echdc1 Cnot1 Cbx1 Zfp869 Zbtb35 Usp22 Use1 Sec11a Rnf44
Phip Pcm1 Ocel1 Ndufb1 Kdg4 Mphosph10 Mfn2 Mcee Cpsf2 Ccdc66 Wdpcp Vps16 Tspyl1 Stard7 Slc35b3 Saraf Ralbp1 Psma6 Polr3g Pced1a Mynn Mthfsl Mob1a Mdh1 Mblac2
Map4 Lman2 Leng8 Kmt2c Itpr2 Hspa2 Hmgb2 Fut8 Dynll1 Dstyk Dap3 Cdip1 Arrdc4 Actrt3 Xpo5 Tigd2 Thyn1 Suco Stt3a Stk3 Srsf1 Srek1ip1 Sfpq Rab28 Psmd7
Pop7 Polh Mysm1 Msmo1 Gpr157 Git2 Fam53a Edf1 Cwc27 Cul2 Cfl1 Cdk8 Atf7 Ankrd13a Acad8 Xpnpep3 Uqcrc2 Ube2n Stag1 St13 Smim8 Slc44a2 Sepsecs Poc5 Nek9
Mrpl40 Mecp2 Mdm2 Jcad Idi1 Hira Gphn Gpd1l Dctn6 Bms1 Wasf2 Tyw3 Txlna Tmem9b Slc9d1 Tbl2 Srp9 Smndc1 Smarce1 Rnf31 Rbks Pts Psme2 Pik3c2a Pdhb
Pcf11 Nipsnap3b Nbeal1 Mrto4 Mrpl45 Lig3 H3c11 H2bc22 H2ac22 Emc1 Drosha Dcun1d2 Cryz Chmp3 Babam2 Anapc5 Ado 6030458C11Rik Zyg11b Zfp398 Ypel2 Ube2g2 Tom1 Sfi1 Rab5a
Ppan Pdcl Nudt9 Mtpap Mcrs1 Kdm7a Herpud1 Qtman Frat2 Fam53c Cyth1 Coq7 Bsdc1 Atp2b1 4931414P19Rik Zfp821 Zdhhc5 Wasl Utp11 Syngap1 Slc39a14 Ska3 Rap2a Rab3d Ppp2r1b
